Organism: Homo sapiens
Source: Harmonizome dataset TargetScan Predicted Nonconserved microRNA Targets
Set type: microRNA
Association: target gene-microRNA associations predicted using nonconserved miRNA seed sequences
Measurement: association by computational motif search

Genes (193):
SLITRK2, NPY1R, CEP135, ZNF142, TNNI3K, AARSD1, FPGT-TNNI3K, KIF1B, IFI16, AQP3, CD84, PTPMT1, PATL2, GNPNAT1, SLC4A8, SRD5A3, NNT, NKX2-8, SYTL5, BTG3, MED17, SEC24D, DNAH14, CCDC141, HEY1,
LGR4, DOP1A, SLC7A13, GJA1, CXCL1, CYP4F3, SMPX, CRIPTO, STARD4, FZD7, ABCC9, SLK, CYYR1, WDR35, RASL11B, ARL8B, ERAS, C19orf12, MAOA, ZNF331, ARHGAP29, MRPL49, AGTR2, ZSCAN22, CCDC107,
BLOC1S2, CCDC9B, DNAH9, MKNK1, ACSL4, LOC389831, IGFBP4, TGDS, KIF24, ABCD2, CD93, RPP14, AKAP19, GPR171, CLEC4E, PDZD2, ANKMY2, HACE1, SLC26A10P, KIF21A, CDK2, RUNX2, ATP2C1, CTNNA3, VSTM4,
CCR3, ALG13, TEX14, SLAIN1, CSMD3, TMEM33, ZBTB41, AAMDC, NUDT19, GIT2, PRKAA2, VPS26A, TRIM13, NRK, RNF187, NSD2, PIK3C2G, ZMYM1, ZNF655, CWC27, ZNF304, MOAP1, ID1, TRPC5OS, RELA,
PTS, MFSD8, PDGFC, IRGQ, CFAP53, HTR7, ATP6V1A, NFE2L1, PDLIM4, PLAUR, PMPCB, SGSM1, ESYT3, CENPU, SDE2, CDC14A, ATG12, GSTCD, RIMKLB, DEXI, CIMAP3, EIF5AL1, SCN9A, WBP2NL, MSR1,
CHRNA4, PCDH15, ZSCAN2, ZNF346, NPAT, PAPSS2, JADE3, SDR9C7, ARID2, VPS36, ATP10D, PKIB, VIL1, FBXW11, PPIE, SYNJ2BP, MON2, NEB, UTY, SDAD1, ASCC1, FOXR2, CAB39L, DPP9, FCF1,
ZMPSTE24, ERC1, ABRA, UBXN2B, BCL2L15, PINLYP, ADGRL2, XPOT, SYS1, KRTAP5-8, CXCL9, PDCD2, ABCA9, GRID2IP, GOSR2, CCNDBP1, GDF9, ABCE1, MMP13, RBM19, SIRPB1, ITPRID2, PRC1, KDM3B, ACTC1,
MRPL22, CDC25B, ACTMAP, SIRT3, CFLAR, YAP1, HYAL3, TENT5C, ZNF75D, DELEC1, TRIM63, OAS2, PPP1R15B, NFATC4, PTPN3, CTNND2, ANKRD1, SPOPL

Set: hsa-miR-4423-3p
Link: http://www.targetscan.org/cgi-bin/targetscan/vert_70/targetscan.cgi?mirg=hsa-miR-4423-3p
